TERODILINE HYDROCHLORIDE
Homo sapiens, DGIdb

Targets (31):
- CACNA1A (calcium voltage-gated channel subunit alpha1 A): blocker; ChEMBL
- CACNA1B (calcium voltage-gated channel subunit alpha1 B): blocker; ChEMBL
- CACNA1C (calcium voltage-gated channel subunit alpha1 C): blocker; ChEMBL
- CACNA1D (calcium voltage-gated channel subunit alpha1 D): blocker; ChEMBL
- CACNA1E (calcium voltage-gated channel subunit alpha1 E): blocker; ChEMBL
- CACNA1F (calcium voltage-gated channel subunit alpha1 F): blocker; ChEMBL
- CACNA1G (calcium voltage-gated channel subunit alpha1 G): blocker; ChEMBL
- CACNA1H (calcium voltage-gated channel subunit alpha1 H): blocker; ChEMBL
- CACNA1I (calcium voltage-gated channel subunit alpha1 I): blocker; ChEMBL
- CACNA1S (calcium voltage-gated channel subunit alpha1 S): blocker; ChEMBL
- CACNA2D1 (calcium voltage-gated channel auxiliary subunit alpha2delta 1): blocker; ChEMBL
- CACNA2D2 (calcium voltage-gated channel auxiliary subunit alpha2delta 2): blocker; ChEMBL
- CACNA2D3 (calcium voltage-gated channel auxiliary subunit alpha2delta 3): blocker; ChEMBL
- CACNA2D4 (calcium voltage-gated channel auxiliary subunit alpha2delta 4): blocker; ChEMBL
- CACNB1 (calcium voltage-gated channel auxiliary subunit beta 1): blocker; ChEMBL
- CACNB2 (calcium voltage-gated channel auxiliary subunit beta 2): blocker; ChEMBL
- CACNB3 (calcium voltage-gated channel auxiliary subunit beta 3): blocker; ChEMBL
- CACNB4 (calcium voltage-gated channel auxiliary subunit beta 4): blocker; ChEMBL
- CACNG1 (calcium voltage-gated channel auxiliary subunit gamma 1): blocker; ChEMBL
- CACNG2 (calcium voltage-gated channel auxiliary subunit gamma 2): blocker; ChEMBL
- CACNG3 (calcium voltage-gated channel auxiliary subunit gamma 3): blocker; ChEMBL
- CACNG4 (calcium voltage-gated channel auxiliary subunit gamma 4): blocker; ChEMBL
- CACNG5 (calcium voltage-gated channel auxiliary subunit gamma 5): blocker; ChEMBL
- CACNG6 (calcium voltage-gated channel auxiliary subunit gamma 6): blocker; ChEMBL
- CACNG7 (calcium voltage-gated channel auxiliary subunit gamma 7): blocker; ChEMBL
- CACNG8 (calcium voltage-gated channel auxiliary subunit gamma 8): blocker; ChEMBL
- CHRM1 (cholinergic receptor muscarinic 1): inhibitor; ChEMBL
- CHRM2 (cholinergic receptor muscarinic 2): inhibitor; ChEMBL
- CHRM3 (cholinergic receptor muscarinic 3): inhibitor; ChEMBL
- CHRM4 (cholinergic receptor muscarinic 4): inhibitor; ChEMBL
- CHRM5 (cholinergic receptor muscarinic 5): inhibitor; ChEMBL
